GO term: negative regulation of cell volume
Species: Gallus gallus
Database: Gene Ontology annotations
Description: Any process that decreases cell volume.
Identifier: GO:0045794
Parent terms: is a cell volume homeostasis
Aspect: biological process
Evidence codes: IEA electronic annotation

Genes annotated directly (3):
- ANO6 (anoctamin 6): involved in, IEA
- KCNMA1 (potassium calcium-activated channel subfamily M alpha 1): involved in, IEA
- P2RX7 (purinergic receptor P2X 7): involved in, IEA
